Organism: Mus musculus
Source: Enrichr library MGI Mammalian Phenotype 2017
Set type: genes associated with a phenotype

Genes (195):
Map1b, KCNE1B, Pitrm1, Cacng2, E2f5, Map1a, Rnd3, Aff1, Kif1a, Notch3, Rpl27a, Atxn7, Zic4, Epm2a, Scn1b, Mbp, Ctsd, Napb, Atf2, Ctnna2, Plxna2, Pmp22, Cacna2d2, Gal3st1, Grm1,
Neurod1, Gnptab, Unc5c, C11ORF63, Psap, Ngfr, Lpin2, Runx3, Clcn1, Gnaq, Aifm1, Wnt1, Glb1, Uchl1, Slc19a2, Cplx1, Syt2, Dnajc5, Arcn1, Ugt8a, Cdh23, Itpa, Cacna1a, Mapt, Aga,
Lmx1a, Arsa, Cnp, Inpp4a, Dcc, Nlk, Efnb3, Zic1, Mfsd2a, Ercc1, Uggt1, Sptbn2, Plcb4, Epb41l3, Csf1r, Atxn1, Slc4a2, Slc6a1, Trp53, Aars1, Vipr1, Aspa, Zfyve26, Qki, Fbxo41,
Synj1, Shc1, F3, Gnas, Sil1, Cbln1, Cntn1, Rhbdf1, Slc9a1, Phyh, Myo5a, Kcnma1, Kcna2, Atp7b, Clp1, Mecp2, Pex10, Fgf14, Dab1, Selenop, Atp7a, Oxr1, Atcay, Rab18, Camk2b,
Cdkn2c, Pla2g6, Nfix, Canx, Msi1, Trim2, Ttpa, Lama4, Dock3, Scn1a, Hcn2, Etv1, Chp1, Pcdh15, Slc12a2, Adam22, Cit, Hprt1, Sun1, Galc, Smpd1, Kcnn2, Ca8, Bloc1s6, Agtpbp1,
Bsn, Zfp423, Hsd17b4, Atp8a2, Bmi1, Adam23, Tmco1, Calb1, Ntf3, Itpr1, Skor2, Sod2, Stx1b, Egr3, Ctsa, Neurod4, Reln, Lama2, Ninj1, Cln8, Npc1, Vac14, Ifit2, Camta1, Bdnf,
Tpp1, Scn8a, Usp14, Gfi1, Glra1, Dst, Hydin, Sptbn4, Plp1, Grid2, Cstb, Neurod2, Tbp, Prkab1, Kcnj6, Abcd2, Ireb2, Stk36, Ppt2, Hexb, Kif14, Npc2, Atp2b2, Ttl, Kcna1,
Dnm1, Hmbs, Fzd4, Tmem176b, Cacnb4, Cntnap1, Acp2, Myh10, Grin1, Slc7a10, Camk4, En1, Drd2, Rora, Ank3, Robo3, Dao, Slc12a6, Ndufs4, Snap25

Gene set: MP:0001393 ataxia
